PCGF5 (Homo sapiens): relations recorded in curated interaction databases

PCGF5 interacts with AGBL5 (BioGRID) [PMID 24981860]; ATN1 (DIP) [PMID 25519132]; AUTS2 (IntAct/DIP/BioGRID) [PMID 22325352, 25519132, 26186194, 27705803, 28514442, 33961781]; BCOR (IntAct/BioGRID) [PMID 24981860, 25416956, 27705803]; BCORL1 (IntAct/BioGRID) [PMID 24981860, 27705803]; BCR (BioGRID) [PMID 36736316]; BMI1 (BioGRID) [PMID 24981860]; CBX2 (BioGRID) [PMID 24981860]; CBX3 (BioGRID) [PMID 24981860]; CBX4 (IntAct/BioGRID) [PMID 24981860, 27705803]; CBX6 (IntAct/BioGRID) [PMID 21282530, 24981860]; CBX7 (IntAct/BioGRID) [PMID 21282530]; CBX8 (IntAct/BioGRID) [PMID 21282530, 24981860, 26496610, 27705803]; CCT2 (IntAct/BioGRID) [PMID 27705803]; CCT4 (IntAct/BioGRID) [PMID 27705803]; CCT5 (IntAct/BioGRID) [PMID 27705803]; CCT6A (IntAct/BioGRID) [PMID 27705803]; CCT7 (IntAct/BioGRID) [PMID 27705803]; CCT8 (IntAct/BioGRID) [PMID 27705803]; CDK11A (BioGRID) [PMID 36736316]; CDK11B (BioGRID) [PMID 36736316]; CSNK2A1 (IntAct/DIP/BioGRID) [PMID 22325352, 24981860, 25519132, 25852190, 26186194, 27705803 and 5 more]; CSNK2A2 (IntAct/DIP/BioGRID) [PMID 22325352, 23455922, 24981860, 25519132, 26186194, 27705803 and 5 more]; CSNK2A3 (BioGRID) [PMID 36736316]; CSNK2B (IntAct/DIP/BioGRID) [PMID 22325352, 24981860, 25519132, 26186194, 27705803, 28514442 and 2 more].
PCGF5 interacts with CTBP1 (IntAct/BioGRID) [PMID 27173435]; DCAF7 (IntAct/DIP/BioGRID) [PMID 24981860, 25519132, 27705803, 33961781]; DHX57 (BioGRID) [PMID 34133714]; E2F6 (BioGRID) [PMID 24981860]; EIF4ENIF1 (IntAct/BioGRID) [PMID 27173435]; EP300 (DIP) [PMID 25519132]; FBRS (IntAct/DIP/BioGRID) [PMID 22325352, 24981860, 25519132, 26186194, 27705803, 28514442 and 1 more]; FBRSL1 (IntAct/BioGRID) [PMID 22325352, 27705803]; FEV (IntAct/BioGRID) [PMID 35140242]; FOXQ1 (IntAct/BioGRID) [PMID 35140242]; FRMPD2 (BioGRID) [PMID 33961781]; GATA2 (IntAct/BioGRID) [PMID 35140242]; GRN (IntAct) [PMID 32814053]; HELZ (IntAct/BioGRID) [PMID 27173435]; HNRNPK (BioGRID) [PMID 29220657]; HSPB1 (IntAct/BioGRID) [PMID 27705803]; IGHG1 (IntAct) [PMID 27705803]; KDM2B (BioGRID) [PMID 24981860]; KIAA1671 (IntAct/BioGRID) [PMID 27173435]; KIF2C (IntAct/BioGRID) [PMID 26496610]; KLF15 (IntAct/BioGRID) [PMID 35140242]; KLF3 (IntAct/BioGRID) [PMID 35140242]; L3MBTL2 (BioGRID) [PMID 24981860]; LGALS7 (IntAct/BioGRID) [PMID 27705803]; LGALS7B (IntAct/BioGRID) [PMID 27705803].
PCGF5 interacts with LYPD3 (IntAct/BioGRID) [PMID 27705803]; MARF1 (IntAct/BioGRID) [PMID 27173435]; MGA (BioGRID) [PMID 24981860]; NISCH (IntAct/BioGRID) [PMID 27173435]; NLRP3 (IntAct/BioGRID) [PMID 26496610]; OBSL1 (BioGRID) [PMID 31343991]; PAN2 (IntAct/BioGRID) [PMID 27173435]; PAX2 (IntAct/BioGRID) [PMID 35140242]; PAX6 (IntAct/BioGRID) [PMID 35140242]; PAX7 (IntAct/BioGRID) [PMID 35140242]; PAX8 (IntAct/BioGRID) [PMID 35140242]; PAX9 (IntAct/BioGRID) [PMID 35140242]; PCGF1 (IntAct/BioGRID) [PMID 22493164, 24981860]; PCGF2 (BioGRID) [PMID 24981860]; PCGF3 (DIP/BioGRID) [PMID 24981860, 25519132]; PCGF6 (DIP/BioGRID) [PMID 24981860, 25519132]; PGK1 (BioGRID) [PMID 24981860]; PHC1 (BioGRID) [PMID 24981860]; PHC2 (IntAct/BioGRID) [PMID 24981860, 25416956]; PHC3 (BioGRID) [PMID 24981860]; PLK2 (IntAct/BioGRID) [PMID 26496610]; POLK (IntAct/BioGRID) [PMID 26496610]; PPP2R5A (BioGRID) [PMID 27705803]; PRDM1 (IntAct/BioGRID) [PMID 35140242]; PRMT6 (IntAct/BioGRID) [PMID 23455924].
PCGF5 interacts with QKI (BioGRID) [PMID 34133714]; RBM14 (DIP) [PMID 25519132]; RECQL4 (BioGRID) [PMID 29229926]; RERE (DIP) [PMID 25519132]; RING1 (IntAct/DIP/BioGRID) [PMID 22325352, 22493164, 24981860, 25519132, 26186194, 27705803 and 3 more]; RNF2 (IntAct/DIP/BioGRID) [PMID 22325352, 22493164, 24457600, 24981860, 25519132, 26151332 and 4 more]; RYBP (IntAct/DIP/BioGRID) [PMID 22325352, 24981860, 25519132, 26186194, 27705803, 28514442 and 2 more]; S100A7 (IntAct/BioGRID) [PMID 27705803]; SCMH1 (BioGRID) [PMID 24981860]; SKP1 (BioGRID) [PMID 24981860]; SNX9 (BioGRID) [PMID 35271311]; SOWAHA (IntAct/BioGRID) [PMID 27173435]; SP7 (IntAct/BioGRID) [PMID 35140242]; TCP1 (IntAct/BioGRID) [PMID 27705803]; TLE3 (DIP) [PMID 25519132]; TLX1 (IntAct/BioGRID) [PMID 35140242]; TLX2 (IntAct/BioGRID) [PMID 35140242]; TLX3 (IntAct/BioGRID) [PMID 35140242]; TRAF2 (IntAct/BioGRID) [PMID 25416956]; TRIM8 (IntAct/BioGRID) [PMID 22493164]; UBE2D3 (BioGRID) [PMID 26151332]; UBE2E1 (BioGRID) [PMID 28073915]; USP10 (BioGRID) [PMID 34133714]; WDR5 (DIP) [PMID 25519132]; XPO1 (BioGRID) [PMID 26673895].
PCGF5 interacts with YAF2 (IntAct/DIP/BioGRID) [PMID 22325352, 24981860, 25519132, 26186194, 27684187, 27705803 and 2 more]; YWHAZ (IntAct/BioGRID) [PMID 26496610]; ZNF608 (DIP) [PMID 25519132]; ZNF609 (DIP) [PMID 25519132].